Myostatin-related muscle hypertrophy
Homo sapiens, Enrichr library Rare Diseases AutoRIF Gene Lists

Set type: genes associated with a disease
Resource: https://amp.pharm.mssm.edu/geneshot/

Genes (14):
DGKI DGKZ FHL1 KY MAP7D3 MLC1 MSTN MTOR MYBPH PAX7 PLCD4 POLE SOST ZMPSTE24
